Organism: Gallus gallus
Source: Gene Ontology annotations
Aspect: biological process
Evidence codes: IEA electronic annotation

Genes annotated directly (1):
- SCARB1 (scavenger receptor class B member 1): involved in, IEA

Further genes annotated to more specific terms (3):
GAS6, HSP90AB1, LRRC15

GO term: adhesion of symbiont to host
The attachment of a symbiont to its host via either adhesion molecules, general stickiness, or other mechanisms. The host is defined as the larger of the organisms involved in a symbiotic interaction.
Identifier: GO:0044406
Synonyms: adhesion to other organism involved in symbiotic interaction
Parent terms: is a biological process involved in interaction with host
Child terms with annotated genes: adhesion of symbiont to host cell (3)
